retinitis pigmentosa 46
Xenopus tropicalis, Alliance of Genome Resources disease annotations

A retinitis pigmentosa that has material basis in mutation in the IDH3B gene on chromosome 20p13.

Identifier: DOID:0110409
Synonyms: autosomal recessive retinitis pigmentosa, IDH3B-related; IDH3B-RELATED CONDITION; IDH3B-RELATED DISORDERS; RP46
Parent terms: is a retinitis pigmentosa
Evidence codes: IEA electronic annotation

Associated genes (1):
- idh3b (isocitrate dehydrogenase (NAD(+)) 3 beta): implicated via orthology, IEA based on IDH3B (Hsa)
